# ZNF408 human tf ARCHS4 coexpression

Organism: Homo sapiens
Source: Enrichr library ARCHS4 TFs Coexp
Set type: genes whose expression correlates most with the named gene across public RNA-seq samples
Resource: http://amp.pharm.mssm.edu/archs4

Genes (299):
ABCF2, ABHD16B, AC005336.5, AC009133.22, AC118758.1, AC245100.1, ACD, ADISSP, ADRM1, AEN, AKT1S1, AMDHD2, AP2S1, AP5Z1, APRT, ATG101, AURKAIP1, BAK1, BAX, BCAP31, BCAT2, BCKDHA, BECN2, BNIP3P42, BOP1,
BORCS6, BRMS1, BYSL, C16orf86, C1QBP, CAPN1, CATSPER3, CBLL1, CCDC124, CCDC86, CCDC97, CD320, CD69, CDC37, CH17-125A10.1, CHERP, CHMP1B, CHST13, CIDEB, CLPP, CNPY3, COASY, COG2, COMTD1, CTB-25J19.1,
CTD-2587H24.1, CTDP1, CTU2, CYBA, DDX39A, DDX54, DHRS4, DPP7, DPPA3, DPPA3P2, DUS3L, DUSP18, DUXA, DUXB, EDC4, EFNA4, EGLN2, EIF3F, EIF4A3, ELOF1, EMC7, EOLA2, EXOSC4, FAAP100, FADD,
FAM174C, FBXW5, FKBPL, FOXR1, FPGS, GALK1, GEMIN4, GLIPR1, GLULP4, GNB1L, GNB2, GPATCH3, GPS1, GRWD1, GSDMD, H2AJ, HACL2, HCCS, HCG4P11, HDDC3, HERC6, HGS, HLA-DQB2, HNRNPCL2, HOXB2,
HSD17B10, HSF1, HSPBP1, IFRD2, IGLV5-52, IMP3, ISOC2, ITPA, JOSD2, KAT5, KATNB1, KCNN4, KEAP1, KHDC3L, KLF16, KLF17, KLHL18, KTI12, LAMTOR1, LEMD2, LL22NC03-80A10.6, LMAN2, LRSAM1, LTB4R2, LYPLA2,
MAF1, MAN1B1, MAP1S, MBD3L2, MCM2, MCRIP2, MED16, MLST8, MOGS, MPL, MRPL12, MRPL28, MRPL38, MRPS2, MRPS34, MYC, NAGPA, NDUFB4P11, NFKBIA, NLE1, NOC2L, NOC4L, NUBP2, OAZ1, ORAI1,
OVCA2, PCIF1, POLR2E, POLRMT, POP7, PPAN, PPIAL4F, PPP3CC, PPP4C, PRAMEF12, PRAMEF15, PRAMEF18, PRAMEF19, PRAMEF22, PRAMEF25, PRAMEF26, PRAMEF27, PRAMEF4, PRAMEF5, PRAMEF6, PRCC, PRELID1, PRPF6, PSMA8, PSPC1,
PTPN7, PUF60, RAB35, RAB5C, RAB8A, RASSF7, RAVER1, RBM15, RBM42, RCE1, RFC2, RGS14, RIC8A, RNF113A, RNF114, RNH1, RNPS1, RP11-173G21.1, RP11-24M17.3, RP11-274B21.3, RP11-343C2.11, RP11-402P6.15, RP11-432M8.17, RP11-449L13.2, RP11-485M7.1,
RP11-554D14.4, RP11-80H5.5, RP11-88I21.1, RP5-1147A1.1, RPL18, RPL8, RPP25, RPS19BP1, RPS6KB2, RPSAP46, RPUSD2, RRAS2, RRP9, RRS1, RUNX2, SCAF8, SCAND1, SCYL1, SDHAP2, SERTAD3, SF3B4, SGSM1, SGTA, SHARPIN, SHKBP1,
SIN3B, SIVA1, SLC25A6, SLC33A2, SLC39A3, SLC43A1, SLC61A1, SLC75A1, SLX1A, SMIM1, SNAI1P1, SNAPC2, SOX15, SPNS1, SPSB3, SRRT, SSNA1, STUB1, STX10, SUGP1, SURF2, TAB1, TALDO1, TBC1D17, TFPT,
THAP11, THOC3, TIMCC, TMEM102, TMUB1, TPRX1, TPRX2, TRABD, TRGV10, TRIM75, TRMT112P3, TRMT2A, TRMT61A, TSNAX, TSPO, TSSC4, TTC38, TUFM, UBE2J2, UBTD1, UBXN1, UFSP1, UNC45A, UPRT, UQCC4,
VPS72, WBP11, WDR18, WDR45, WDR5, YIF1A, YIF1B, YJU2, YRDC, ZC3H3, ZFAND2B, ZFPL1, ZNF280A, ZNF296, ZNF416, ZNF546, ZNF574, ZNF593, ZNF613, ZNF668, ZNF735, ZNHIT2, ZSCAN4, ZSCAN5B
